Charcot-Marie-Tooth disease, axonal type 2W
Mus musculus, Alliance of Genome Resources disease annotations

A Charcot-Marie-Tooth disease type 2 that has material basis in heterozygous mutation in the HARS gene on chromosome 5q31.

Identifier: DOID:0110162
Synonyms: AUTOSOMAL DOMINANT CHARCOT-MARIE-TOOTH DISEASE TYPE 2W; CHARCOT-MARIE-TOOTH DISEASE, AXONAL, AUTOSOMAL DOMINANT, TYPE 2W; Charcot-Marie-Tooth disease type 2W; Charcot-Marie-Tooth neuropathy, type 2W; CMT2W
Parent terms: is a Charcot-Marie-Tooth disease type 2; is a autosomal dominant disease
Evidence codes: IEA electronic annotation

Associated genes (2):
- Hars1 (histidyl-tRNA synthetase 1): implicated via orthology, IEA based on HARS1 (Hsa), HTS1 (Sce)
- Hars2 (histidyl-tRNA synthetase 2): implicated via orthology, IEA based on HTS1 (Sce)
